# immunodeficiency 85

Organism: Xenopus tropicalis
Source: Alliance of Genome Resources disease annotations
Evidence codes: IEA electronic annotation

A primary immunodeficiency disease characterized by onset of atopic eczema and recurrent respiratory infections in the first decade of life that has material basis in heterozygous mutation in the TOM1 gene on chromosome 22q12.

Associated genes (1):
- tom1 (target of myb1 membrane trafficking protein): implicated via orthology, IEA based on TOM1 (Hsa)

Identifier: DOID:0061055
Synonyms: IMD85; immunodeficiency 85 and autoimmunity
Parent terms: is a autosomal dominant disease; is a autoimmune disease; is a primary immunodeficiency disease
